Transcription factor: ZBTB26 (zinc finger and BTB domain containing 26)
Species: Homo sapiens
Database: ChEA3 tissue library, upper GI
Content: genes co-expressed with the factor in samples of this tissue

Co-expressed genes (300):
APOC4-APOC2, RP11-477E3.2, TBCAP1, AC079781.8, CBX3P5, DAP3P2, AP000295.9, SDHDP1, RP11-113C12.8, RPL18AP14, AC008155.2, RPL29P28, HSD17B1P1, MTCYBP3, CTD-2522E6.4, RP11-8L18.3, CTD-2063L20.1, NPM1P39, NPM1P22, AC004938.5, GGN, PAIP1P1, SLC4A1APP2, RP11-467J12.3, RPL7AP65,
PPIAP6, MED28P3, SMIM30, VN1R80P, RP11-326C3.16, RAC1P4, RPL30P11, RP11-165H4.2, GAPDHP44, ZNF487, MRPL49P1, RP11-1166P10.6, RPS20P32, PCDHB8, AC010150.1, RP1-228P16.7, RP11-216N21.1, SNORC, RP11-158M2.6, SPDYE19P, AC060834.2, HSPD1P2, ST13P18, OR10AA1P, RP1-273G13.1,
ZSWIM5P2, RP11-344P13.3, RPL29P12, RP11-578F21.1, FBL, TRAF5, NPM1P13, GTF3AP5, RP3-415N12.1, CATSPERE, RP11-73B8.1, RP11-732A19.1, RP11-1281K21.10, TSHZ1, SNX32, ACVR1C, NIBAN3, AC010733.5, IL31RA, KLHL14, AP000281.1, RAB29, PCP2, ST13P5, ADNP2,
FSIP1, C13orf42, RP11-432B6.3, BBOX1, MMP23A, PCDH7, RP1-190J20.2, PRDM10, GPR137, HTATSF1, MRAP, PCSK4, RPS15AP1, MROH9, HSPE1P7, SOCS5P2, RP11-120J4.1, HMGB1P37, MPZL1, MMP21, OR1N2, RP11-158I3.1, MBTD1, PPFIA2, PRKN,
KRTAP3-1, ZNF879, IFNW1, RP11-299H22.3, C16orf78, SPACA3, KCNK3, CCDC40, RPL7P24, STAP1, UBE2D3, UBTD1, ABCA10, VEGFB, GDPD4, SLC22A31, ANKRD53, RGL1, ENTPD4, RP4-535B20.2, RP11-124D2.1, LRRC72, AC083899.1, CTA-276O3.4, ZNF92,
CH17-39B16.1, ATP1B2, NUDT13, CACUL1, TFCP2, DDX50, CTD-2561J22.3, RP11-23F23.3, STKLD1, EEF1GP4, SOX17, HLA-DOA, RPL21P71, CHAMP1, MMGT1, LRFN5, INTS15, TSKU, RP11-468H14.1, IQCF1, TNRC18P2, AC254788.1, RP11-552E4.3, RP11-347C18.1, NBPF13P,
TIMM10, FICD, PUS7, LHFPL3, MAP3K19, NMNAT2, APAF1, AC006195.2, RP3-334F4.2, DPPA2, TGM2, BMP8B, PGM5P4, P2RY4, CTXN3, HIGD2B, HNRNPA3P4, GRID2, RPS7P7, RP11-279E1.1, WI2-2373I1.1, LARP1BP3, COX10, CIMIP5, BEND3P1,
NKX6-1, SYNPR, WIF1, ITGA8, MTATP6P3, MYOCD, ZNF780B, RPL23AP49, CSGALNACT2, PRDM12, PRSS40A, SPSB4, TRIM23, H2AZP3, FTLP10, VN1R82P, MED13, KANSL1, COL20A1, RP11-864G5.1, RNASE10, FHL3, C1orf87, PKHD1, TRIL,
NUP62CL, ARB2A, CTC-303L1.1, SDK2, DNAJC8, AC113404.1, RP11-503N18.5, BBS9, AP000354.2, USP26, LETMD1, AC004019.10, ZNF317, UGT2A1, DDX10, GATA3, CD180, RTL8B, TTC32, TAS2R64P, RP1-228P16.1, RP11-93M12.1, EIF3L, PHTF2, DPYSL4,
MBL1P, SGF29, PSMB4, COL21A1, COL5A2, MIP, SLC12A3, RP11-492I2.1, CDK20, FAM171A1, ENTREP1, ZNF579, ST8SIA4, RPL6P2, HPF1, PYROXD2, HTR1E, ZWILCH, FTLP5, SPATA31G1, ZDHHC6, ERMARD, UBOX5, DYNC1LI2, RPL23AP15,
CYLC2, AC092881.1, CTA-351J1.1, CTDSP2, BRD2, CCR12P, OR7A5, PUM1, MRPS21, TMEM183A, CT45A2, TTF1, CTD-2651B20.4, BRK1, AFG3L2, RPSAP36, PCGF2, BCAS2P2, GSK3A, MTND5P10, ZBTB39, IQCC, DNAAF9, APOBEC4, OAF,
SPTSSB, ZNF175, RP11-553P9.1, AC092155.1, RRM2B, MKNK1, CCDC7, ZNF574, CHST10, AIM2, DNAJC19, AC105402.2, RP11-768G7.1, FANCD2OS, RP11-210N13.1, MYCT1, RPSAP8, LHPP, ZNF155, INTS10, POU4F2, SMYD5, PCDH18, GTPBP6, MMP23B
